problems
Homo sapiens, Harmonizome dataset GeneRIF Biological Term Annotations

Set type: biological term
Association: gene-biological term associations from literature-supported statements describing functions of genes
Measurement: association by literature curation

Genes (65):
APOE BDNF CALR CHRNA4 CNR1 COMT CRP CSN2 CSTF2T CXCL13 CYB5R4 CYP1A1 CYP2B6 DBH DEAF1 DEFB103B DIP2B DMD DRD2 DRD4 DYNC1H1 FAAH FMR1 FOXP1 FTL
GABRA2 GABRA4 GH1 GHRL GRK1 GRK7 GSTM1 GTF2I HMOX1 HRAS HSD17B3 IL6 ITLN1 LEP MAOA MAOB MECP2 MMP2 MUS81 NF1 NOS3 NR3C1 NSD1 OPRM1 OXTR
PER2 PF4 PHEX PON1 PSEN1 RANBP2 RHCE SLC2A1 SLC6A3 SLC6A4 SOX5 SYCP3 TMED10 UBE3A WWC1
